extraembryonic cell
Danio rerio, FishEnrichr library Anatomy GeneRIF

Set type: genes linked to the term through PubMed papers that mention both

Genes (11):
- 192346
- atp1a1a.1 (ATPase Na+/K+ transporting subunit alpha 1a, tandem duplicate 1)
- klf17 (KLF transcription factor 17)
- klf2a (KLF transcription factor 2a)
- klf2b (KLF transcription factor 2b)
- mxtx2 (mix-type homeobox gene 2)
- nanog (nanog homeobox)
- ndr1 (nodal-related 1)
- ndr2 (nodal-related 2)
- pou5f3 (POU domain, class 5, transcription factor 3)
- smad2 (SMAD family member 2)
